Organism: Xenopus tropicalis
Source: Gene Ontology annotations
Aspect: molecular function
Evidence codes: IBA biological aspect of ancestor

Genes annotated directly: enables, IBA (7):
entpd3 entpd7 entpd4 dynlt3 entpd2 entpd8 entpd1

GO term: GDP phosphatase activity
Catalysis of the reaction: GDP + H2O = GMP + phosphate.
Identifier: GO:0004382
Synonyms: guanosine diphosphatase activity; guanosine-diphosphatase activity
Parent terms: is a nucleoside diphosphate phosphatase activity
